Organism: Sus scrofa
Source: Gene Ontology annotations
Aspect: biological process
Evidence codes: IBA biological aspect of ancestor; IEA electronic annotation; ISS sequence or structural similarity

Genes annotated directly (5):
- FBP1 (fructose-bisphosphatase 1): involved in, ISS; IBA; IEA
- GPI (glucose-6-phosphate isomerase): involved in, IEA; IBA
- PC (pyruvate carboxylase): involved in, IEA; IBA
- PGK2 (phosphoglycerate kinase 2): involved in, IBA
- PPARGC1A (PPARG coactivator 1 alpha): involved in, ISS; IEA

Genes annotated directly: involved in, IEA (11):
CRTC2, CRY1, G6PC1, GOT1, MDH2, PCK1, PCK2, PGAM1, RBP4, SLC25A13, SLC37A4

Genes annotated directly: involved in, IBA; IEA (5):
FBP2, PGK1, TPI1, G6PC3, G6PC2

GO term: gluconeogenesis
The formation of glucose from noncarbohydrate precursors, such as pyruvate, amino acids and glycerol.
Identifier: GO:0006094
Synonyms: glucose biosynthesis; glucose biosynthetic process
Parent terms: is a glucose metabolic process; is a hexose biosynthetic process
